Organism: Mus musculus
Source: miEAA, miRTarBase mature

microRNAs (5):
- mmu-miR-1192
- mmu-miR-124-3p
- mmu-miR-181a-5p
- mmu-miR-495-3p
- mmu-miR-5113

microRNA set: Hmgxb4
